Organism: Homo sapiens
Source: miEAA, NPInter mature

microRNAs (1):
- hsa-miR-136-3p

microRNA set: RP11-267N12.1
